GO term: zeaxanthin epoxidase activity
Species: Arabidopsis thaliana
Database: Gene Ontology annotations
Description: Catalysis of the reaction: all-trans-zeaxanthin + 4 H+ + 2 O2 + 4 reduced [2Fe-2S]-[ferredoxin] = all-trans-violaxanthin + 2 H2O + 4 oxidized [2Fe-2S]-[ferredoxin].
Identifier: GO:0052662
Parent terms: is a oxidoreductase activity, acting on paired donors, with incorporation or reduction of molecular oxygen, reduced iron-sulfur protein as one donor, and incorporation of one atom of oxygen
Aspect: molecular function
Evidence codes: IBA biological aspect of ancestor; IEA electronic annotation

Genes annotated directly (1):
- ABA1 (zeaxanthin epoxidase (ZEP) (ABA1)): enables, IEA; IBA
